WAY-358831
Homo sapiens, Probes & Drugs

Targets (4):
- ALDH1A1 (aldehyde dehydrogenase 1 family member A1): biochemical pActivity 4.4
- HPGD (15-hydroxyprostaglandin dehydrogenase): biochemical pActivity 4.8
- HTT (huntingtin): biochemical pActivity 5.75
- RORC (RAR related orphan receptor C): biochemical pActivity 5.45
